symbiont-mediated disruption of host cell wall
Aspergillus nidulans FGSC A4, Gene Ontology annotations

The process in which an organism effects a change that impairs the structure or function of the host cell wall. The host is defined as the larger of the organisms involved in a symbiotic interaction.

Identifier: GO:0052009
Synonyms: disassembly by symbiont of host cell wall; disruption by symbiont of host cell wall
Parent terms: is a symbiont-mediated disruption of host cell envelope
Aspect: biological process
Evidence codes: IDA direct assay

Genes annotated directly (1):
- ANIA_02537 (putative pectate lyase): involved in, IDA PMID:35802235
